GO Biological Process 2018
Organism: Danio rerio
Source: FishEnrichr
Each entry lists genes annotated to a Gene Ontology biological process.

tetrahydrofolate biosynthetic process (GO:0046654): dhfr, zgc:153031, mthfd1l, mthfd1b, ovca2
positive regulation of mast cell chemotaxis (GO:0060754): vegfab, pgfb, vegfbb, vegfaa, vegfba, vegfc, vegfd
sensory perception of smell (GO:0007608): slc24a4a, gnal2, gnal, slc24a4b, taar13c, ompb
ceramide catabolic process (GO:0046514): neu1, asah2, neu4, neu3, gla, gba3, naga
ATP metabolic process (GO:0046034): adcyap1a, tefm, parga, dlst, pargl, adcyap1b
regulation of mitochondrial membrane permeability (GO:0046902): slc25a5, slc25a6, si:dkey-251i10, soul2, slc25a4, hebp2
negative regulation of T cell proliferation (GO:0042130): si:dkey-22i16, hhla2b, LOC103909728, si:ch211-24o10, hhla2a, si:ch211-241b2, si:dkey-15j16
sequestering of actin monomers (GO:0042989): tmsb, twf2b, twf2, twf1b, tmsb2, tmsb4x, tmsb1, si:ch211-175f11
lipid particle organization (GO:0034389): fitm1, rab18a, fitm2, rab18b, bscl2l, bscl2
histone deubiquitination (GO:0016578): usp16, uimc1, usp3, brcc3, eny2
phospholipid scrambling (GO:0017121): LOC100536708, si:ch73-206p6, si:ch211-71m22, si:dkey-62k3, plscr3a, plscr3b
regulation of autophagosome assembly (GO:2000785): lrsam1, tbc1d12b, nprl3, phf23b, phf23a, nprl2, tbc1d12a, smcr8b
negative regulation of microtubule depolymerization (GO:0007026): apc2, camsap1b, camsap2b, camsap1a, camsap2a, camsap3
very-low-density lipoprotein particle remodeling (GO:0034372): si:dkey-7f3, zgc:162608, apoea, apoa1a, apoa1b, apoeb, apoa4a, apoa4b
L-phenylalanine catabolic process (GO:0006559): qdprb.4, hgd, qdprb.1, qdpra, qdprb.2, gstz1
cargo loading into vesicle (GO:0035459): sec13, sec23a, sec23b, mia2, sec31b, sec31a, mia3
phospholipid efflux (GO:0033700): si:dkey-7f3, zgc:162608, apoea, apoa1a, apoa1b, apoeb, apoa4a, apoa4b
L-ornithine transmembrane transport (GO:1903352): slc7a2, slc7a1a, slc7a3a, slc7a3b, slc7a1b, zgc:175280
sialylation (GO:0097503): st6galnac5b, st6galnac5a, st6galnac3, st6galnac4, st6galnac6
cholesterol catabolic process (GO:0006707): apoea, cadm1b, hsd3b7, apoeb, cyp46a1.1, cyp46a1.5
postsynaptic density assembly (GO:0097107): shank1, si:ch1073-450f2, shank3b, shank3a, shank2b
receptor localization to non-motile cilium (GO:0097500): tulp1b, tulp1a, tub, si:dkey-220f10, tulp3, bbip1, arl13b, arl13a
regulation of adenylate cyclase activity (GO:0045761): cap1, cap2, drd3, drd4a, gng7, drd4-rs
tetrahydrofolate interconversion (GO:0035999): mthfd2, atp5if1b, mthfd2l, mthfr, mthfs, atp5if1a, mthfd1a
Golgi to vacuole transport (GO:0006896): vps54, gosr2, vps52, ap3d1, vti1b, vti1a
establishment of chromosome localization (GO:0051303): sack1d, nde1, ndel1b, ndel1a, spice1
glycosylceramide catabolic process (GO:0046477): gba1, galca, gla, gba3, naga
ribosomal small subunit export from nucleus (GO:0000056): ltv1, xpo1b, npm1a, xpo1a, npm1b, nup88
protein localization to microtubule (GO:0035372): mapre3a, mapre3b, mapre1a, mapre1b, mapre2
replication fork protection (GO:0048478): fbh1, smarcal1, zranb3, brca2, tipin, timeless
mitotic cell cycle arrest (GO:0071850): cdc14ab, cdc14b, cdc14aa, cdkn1bb, cdkn1ba
galactose catabolic process (GO:0019388): galk2, pgm5, galm, pgm1, galk1
regulation of Rac protein signal transduction (GO:0035020): arhgap17a, robo4, arhgap17b, arhgap44b, si:ch211-114m9, sh3bp1
negative regulation of ATPase activity (GO:0032780): pxk, snx16, atp5if1b, ppifb, atp5if1a
chitin catabolic process (GO:0006032): chia.4, chid1, ovgp1, si:ch211-226m16, ctbs
negative regulation of potassium ion transport (GO:0043267): adcyap1a, vipb, nedd4l, vip, adcyap1b
avpr2aa: oxtra, ppardb, mapk12a, mapk12b, pparda, npffr1l3, npffr1l2, npffr1l1
mRNA 5'-splice site recognition (GO:0000395): snrpc, prpf39, sfswap, si:ch211-114c17, srsf10a, srsf10b
nerve growth factor signaling pathway (GO:0038180): ngfa, kidins220a, kidins220b, ntf3, bdnf, ngfb
presynaptic membrane assembly (GO:0097105): nlgn4xa, nlgn2b, nlgn3b, nlgn2a, nlgn3a, cel.1, nlgn1, nlgn4xb
